porphyrin-containing compound biosynthetic process
Canis lupus familiaris, Gene Ontology annotations

The chemical reactions and pathways resulting in the formation of any member of a large group of derivatives or analogs of porphyrin. Porphyrin consists of a ring of four pyrrole nuclei linked each to the next at their alpha positions through a methine group.

Identifier: GO:0006779
Parent terms: is a porphyrin-containing compound metabolic process; is a tetrapyrrole biosynthetic process
Child terms with annotated genes: uroporphyrinogen III biosynthetic process (1); heme biosynthetic process (15)
Aspect: biological process
Evidence codes: IBA biological aspect of ancestor; IEA electronic annotation

Genes annotated directly (1):
- RSAD1 (radical S-adenosyl methionine domain containing 1): involved in, IEA; IBA

Genes annotated directly: involved in, IEA (5):
ABCB6, CPOX, HMBS, PPOX, UROD

Further genes annotated to more specific terms (11):
ALAS1, ABCB10, COX10, ALAD, A0A8I3PHD0, FLVCR1, ALAS2, FECH, UROS, COX15, PGRMC1
